# large ribosomal subunit rRNA binding

Organism: Sus scrofa
Source: Gene Ontology annotations
Aspect: molecular function
Evidence codes: IBA biological aspect of ancestor; IEA electronic annotation

Binding to large ribosomal subunit RNA (LSU rRNA), a constituent of the large ribosomal subunit. In S. cerevisiae, this is the 25S rRNA.

Genes annotated directly (1):
- DDX55 (DEAD-box helicase 55): enables, IEA

Genes annotated directly: enables, IBA (8):
A0A287BCR5 A0A8W4F6T5 BOP1 I3LBH4 MRPL11 PES1 RPL12 RPL23

Further genes annotated to more specific terms (2):
NSUN4 RPUSD4

Identifier: GO:0070180
Synonyms: 25S rRNA binding; LSU rRNA binding
Parent terms: is a rRNA binding
Child terms with annotated genes: mitochondrial ribosomal large subunit rRNA binding (2)
